Organism: Caenorhabditis elegans
Source: Gene Ontology annotations
Aspect: biological process
Evidence codes: IBA biological aspect of ancestor; IDA direct assay; IEA electronic annotation; IGI genetic interaction; IMP mutant phenotype

Genes annotated directly (5):
- set-25 (Histone-lysine N-methyltransferase set-25): involved in, IDA PMID:28428426
- T11G6.5 (DBH-like monooxygenase protein 1;SET domain-containing protein): involved in, IEA
- mina-1 (Messenger RNA-binding inhibitor of apoptosis 1): acts upstream of or within positive effect, IMP PMID:30728462
- spat-3 (E3 ubiquitin-protein ligase RING2 homolog spat-3): involved in, IGI with jmjd-3.1 PMID:25124442
- rha-1 (ATP-dependent RNA helicase A;RNA helicase): involved in, IMP PMID:15817227

Genes annotated directly: involved in, IBA (4):
ceh-91, tap-1, melo-1, ppm-1.D

Further genes annotated to more specific terms (70):
baz-2, btf-1, cec-1, cec-3, cec-6, csb-1, D1053.2, dot-1.1, dot-1.2, dot-1.3, dot-1.4, dot-1.5, hat-1, hda-1, hda-2, hda-3, his-12, his-16, his-19, his-21, his-3, his-30, his-33, his-35, his-43,
his-47, his-51, his-53, his-57, his-61, his-65, his-68, his-7, hpl-1, hpl-2, htas-1, htz-1, ifa-1, ifa-3, ifa-4, ifb-1, ifb-2, ifc-1, ifc-2, ifd-1, ifd-2, ifp-1, isw-1, lmn-1, mbd-2,
mes-2, mes-4, mes-6, mrg-1, mua-6, nrde-2, pqn-15, prg-1, rde-1, rrf-3, rrp-8, set-1, sir-2.1, smrd-1, sosi-1, swsn-4, tdrd-3, wago-4, Y75B8A.31, znfx-1

GO term: negative regulation of gene expression, epigenetic
An epigenetic process that silences gene expression at specific genomic regions through chromatin remodeling either by modifying higher order chromatin fiber structure, nucleosomal histones, or the cytosine DNA methylation.
Identifier: GO:0045814
Synonyms: down regulation of gene expression, epigenetic; down-regulation of gene expression, epigenetic; downregulation of gene expression, epigenetic
Parent terms: is a negative regulation of gene expression; is a epigenetic regulation of gene expression
Child terms with annotated genes: heterochromatin formation (70)
